embryonic camera-type eye formation (GO:0060900)
Homo sapiens, miEAA, GO Annotations indirect mature

microRNAs (48):
hsa-miR-1-3p, hsa-miR-106b-5p, hsa-miR-1185-5p, hsa-miR-1193, hsa-miR-129-5p, hsa-miR-1294, hsa-miR-151a-3p, hsa-miR-15a-3p, hsa-miR-16-1-3p, hsa-miR-181a-5p, hsa-miR-186-5p, hsa-miR-206, hsa-miR-210-3p, hsa-miR-2115-3p, hsa-miR-214-3p, hsa-miR-2392, hsa-miR-2467-3p, hsa-miR-300, hsa-miR-3065-5p, hsa-miR-32-5p, hsa-miR-329-3p, hsa-miR-33a-5p, hsa-miR-33b-3p, hsa-miR-33b-5p, hsa-miR-3605-5p,
hsa-miR-361-5p, hsa-miR-362-3p, hsa-miR-3678-3p, hsa-miR-3679-5p, hsa-miR-381-3p, hsa-miR-3941, hsa-miR-4257, hsa-miR-4316, hsa-miR-466, hsa-miR-4672, hsa-miR-497-5p, hsa-miR-5003-5p, hsa-miR-539-5p, hsa-miR-543, hsa-miR-548c-3p, hsa-miR-580-3p, hsa-miR-603, hsa-miR-6743-3p, hsa-miR-6793-3p, hsa-miR-7-1-3p, hsa-miR-7-2-3p, hsa-miR-8485, hsa-miR-98-3p
